# TIGD5 (tigger transposable element derived 5)

Organism: Homo sapiens
Source: ChEA3 tissue library, colon
Content: genes co-expressed with the factor in samples of this tissue

Co-expressed genes (300):
IRF2BP1, JMJD4, FASTKD4, ZNHIT2, B3GALT6, RPL8, SCRIB, POLR3H, NOL6, ALKBH4, LRFN4, TRAP1, ZMYND19, METRN, PYCR3, ATAD3B, PGAM5, TONSL, SLC4A2, ZNF48, INTS1, SENP3, IPO4, RPUSD2, BRPF1,
USP5, RPS6KA4, CCDC78, MBD3, EXOSC2, PPP1R14B, ZNF517, RNASEH2A, ZNF324, SF3B3, CENPB, ZNF581, ABHD16B, RECQL4, DDX28, POLD1, BRAT1, STK32C, BOP1, E2F1, HPS6, FANCD2, CBX8, MRM2, ASB6,
ERI3, TOMM40, DDX31, PPP2R3B, RNF40, SLC52A2, PTDSS2, TMEM201, OGFOD3, LRP3, SAPCD2, LRRC14, PUF60, PDF, RNF187, ZNF584, DVL1, CDT1, PFAS, DHX37, URB1, TSSK5P, PPP1R26, SAC3D1, CH507-9B2.5,
NUP205, LRRC45, MRPS26, NCAPH2, NELFA, NF2, POLR3K, SLC39A3, NSUN5, WDR5, AEN, CTB-50L17.10, RUVBL2, BIRC5, EHMT2, NR2C2AP, XPO5, TICRR, PGP, SLX9, WDR62, RHBDD3, HEXIM2, NOC2L, AFG2B,
DDX51, TRIM11, NUP107, SLC3A2, ADISSP, FEM1A, UNC45A, ABCF2, QSOX2, SHMT2, AARS2, THOC3, CTU2, GTPBP3, TBC1D30, PHB2, ATAD3A, VPS4A, KTI12, KCNJ11, TOP1MT, DHX30, DVL2, LMNB2, GEMIN4,
GTF2H3, PMPCA, EEF1D, DTYMK, PTPMT1, THOP1, HAGHL, MYBBP1A, MEX3D, DPH2, TRIM28, POLR1A, PRKDC, VPS18, GCN1, CENPS, DDX54, TRMT44, CRKL, RNF208, GRWD1, RRP9, RPS2, MCM3, NOM1,
DNAJC30, EIF3C, BRF1, FARSA, POLE, IARS1, TRIM65, CHEK1, SNRPB, NPM3, MRGBP, SRSF1, BUD23, DRD4, PRSS53, ELAC2, RRP1, PMS2CL, PARD6A, AUNIP, POLR1E, ZNF74, HDHD5, FAAP100, CAD,
NGRN, NCAPG2, TEX22, YRDC, DNAJA3, NOA1, ADO, MRTO4, BOD1, ECI1, MCM7, ZNF598, FIBP, RPS19BP1, TSEN54, EMC1, ZNF496, CDAN1, RPL7A, NCAPD2, VARS2, MTHFD1L, RPL18, AGAP3, COPRS,
TKT, GATC, ZNF689, FBXO45, POC1A, MCM2, EPOP, GMPS, DXO, ADCK2, UQCC4, HASPIN, ENTR1, MRPS34, RAB36, ORC1, NOL9, PUSL1, EMC10, RPL7L1, FBXO5, WDR54, POMGNT2, DHX34, PLEKHG4,
GTF3C4, MTFP1, LONP1, EARS2, DNAAF5, PPP1R37, ELAVL1, ZNF416, CDCA4, WRAP73, TEDC1, DUS1L, TMEM203, RHOQP1, BRD9, NELFB, RBAK, AIRIM, GTF3C1, PSMB4, UHRF1, DNLZ, NUP188, PTCD3, NOP2,
CCDC85B, ANAPC1, NUBP2, RRP7A, INPP5E, TXNL4A, RPUSD4, TYSND1, TCFL5, CDCA7L, CDCA5, CIP2A, TWNK, ABCA2, MCM4, MTG2, ARMC6, TYW2, RBM15B, CCT6A2P, PATZ1, QTRT2, NOP14, PCGF6, AC012358.4,
TEDC2, METTL16, CTBP1, NXT1, TNPO3, RP11-573D15.1, SURF2, DNASE1L2, EIF4A1, NUDT1, CCNF, MCTS2, CAMK2N2, MSTO2P, NOP9, BYSL, TERT, RANGAP1, DPP7, FDX2, ZNF639, CDC34, UNG, POP7, CCT6A
